GO term: nucleolar chromatin organization
Species: Gallus gallus
Database: Gene Ontology annotations
Description: Any process that results in the specification, formation or maintenance of the physical structure of nucleolar chromatin.
Identifier: GO:1990700
Synonyms: establishment or maintenance of nucleolar chromatin architecture; nucleolar chromatin organisation
Parent terms: is a chromatin organization; part of nucleolus organization
Child terms with annotated genes: rDNA heterochromatin formation (4)
Aspect: biological process
Evidence codes: IEA electronic annotation

Genes annotated directly (1):
- DDX11 (DEAD/H-box helicase 11): involved in, IEA

Further genes annotated to more specific terms (4):
- BEND3 (BEN domain containing 3)
- SIRT1 (sirtuin 1)
- SIRT2 (sirtuin 2)
- SMARCA5 (SWI/SNF related, matrix associated, actin dependent regulator of chromatin, subfamily a, member 5)
